GO term: dGTPase activity
Species: Caenorhabditis elegans
Database: Gene Ontology annotations
Description: Catalysis of the reaction: dGTP + H2O = 2'-deoxyguanosine + 2 H+ + triphosphate.
Identifier: GO:0008832
Synonyms: deoxyguanosinetriphosphate triphosphohydrolase activity
Parent terms: is a triphosphoric monoester hydrolase activity
Aspect: molecular function
Evidence codes: IBA biological aspect of ancestor; IDA direct assay

Genes annotated directly (1):
- sahd-1 (Deoxynucleoside triphosphate triphosphohydrolase sahd-1): enables, IDA PMID:37567474; IBA
